# BBIP1

Organism: Homo sapiens
Source: miEAA, NPInter precursor

microRNAs (4):
hsa-mir-191 hsa-mir-222 hsa-mir-30c-1 hsa-mir-6766
